prephenate dehydratase activity
Schizosaccharomyces pombe, Gene Ontology annotations

Catalysis of the reaction: prephenate = phenylpyruvate + H2O + CO2.

Identifier: GO:0004664
Parent terms: is a hydro-lyase activity
Aspect: molecular function
Evidence codes: IBA biological aspect of ancestor; IEA electronic annotation

Genes annotated directly (1):
- pha2 (prephenate dehydratase Pha2): enables, IEA; IBA
